Set: NCIH520
Species: Homo sapiens
Database: Harmonizome dataset CCLE Cell Line Gene CNV Profiles
Set type: cell line
Association: gene-cell line associations by copy number variation of gene across cell lines
Measurement: copy number variation by microarray

High copy number (508):
DGKQ, SNORD55, ARMH1, GAK, HPDL, TENT5C, SLC26A1, RNF212, MUTYH, UROD, EIF2B3, MMACHC, TMEM175, HERC3, BTBD19, FAM13A-AS1, IDUA, LINC01144, SNORD46, PLK3, PCGF3, MIR5584, PRDX1, HECTD3, KIF2C,
CCDC163, FGFRL1, TOE1, PTCH2, LOC100129917, DYNLT4, BEST4, TMED11P, SNORD38A, NAP1L5, TMEM53, RPS8, AKR1A1, TESK2, SNORD38B, ZSWIM5, CFAP299, SPON2, EXD3, PSMD7, ITGA9, WDR3, SPAG17, GDAP2, OR2L13,
CPLX1, HARBI1, CCDC24, FAM13A, ARTN, DPH2, ERI3, DMAP1, B4GALT2, RNF220, KLF17, IPO13, ATP6V0B, TMPRSS2, SLC6A9, PIGG, ZNF141, ZNF721, DUT, ADAMTS14, CLEC18C, ZNF732, WFDC1, ATP2C2, PCAT19,
ATP5ME, SLC49A3, MYL5, NPFFR2, ZNF876P, SLC12A7, THOC3, KDM4A-AS1, ST3GAL3, KDM4A, PDE6B, PML, SOD1, SCAF4, LINC00869, UNC5C, H2BC18, ABCA11P, DVL3, ABCF3, HTR3D, ABCC5-AS1, AP2M1, MIR1224, VWA5B2,
ALG3, CAMK2N2, EIF2B5, ABCC5, HTR3E, ECE2, EIF4G1, PSMD2, TIAM1, EAPP, HTR3C, ESR1, RRAGC, MYCBP, NDUFS5, AKIRIN1, NKD1, ANOS1, ARHGAP6, ADCY7, BRD7, ADAMTSL1, MACF1, BRCA1, SLC39A10,
MTRNR2L1, GJA9-MYCBP, GJA9, RHBDL2, PPCS, C1orf210, SPANXA2-OT1, VPS26A, MAPRE1, FLJ36000, HYI, MED8, SZT2, CACNA2D3, PTPRF, PPIH, ZMYND12, CCDC30, YBX1, LOC100129924, C1orf50, P3H1, CLDN19, ZNF691, SVBP,
ERMAP, SLC2A1-DT, TMEM125, ZFP69, EXO5, SMAP2, ZFP69B, STK32A, DPYSL3, SUPV3L1, FAM27E5, JAKMIP2, DNMT3B, JAKMIP2-AS1, RIMKLA, CDC20, ELOVL1, SLC2A1, CFAP57, EBNA1BP2, CFAP144, COL9A2, ZMPSTE24, TMCO2, REXO6P,
PPIEL, SNORA55, PABPC4, MIR4255, COMMD7, FOXJ3, GUCA2A, GUCA2B, MPL, TIE1, PPT1, LOC149950, C20orf203, BMP8A, GRIK3, TSPYL3, PLAGL2, POFUT1, RLF, KIF3B, LRMDA, EDN2, NOL4L, ASXL1, HIVEP3,
CAP1, CACTIN, FZR1, CACTIN-AS1, TBXA2R, DOHH, GIPC3, TEKTIP1, MFSD12, HMG20B, PIP5K1C, TJP3, ZFR2, TM9SF4, HCK, APBA3, MRPL54, MATK, RAX2, SMIM24, PTEN, CCM2L, MIR637, DAPK3, EEF2,
SNORD37, NMRK2, ATCAY, GNA15, S1PR4, GNA11, TLE6, SLC39A3, ZNF555, SGTA, ZNF554, ZNF556, DIRAS1, THOP1, ZNF57, ZNF77, TLE5, TLE2, XKR7, HPCAL4, HEYL, NT5C1A, KANK1, ZBTB7A, PIAS4,
RSPO1, NFIC, NCLN, LINC01304, PDRG1, OXCT2, BMP8B, PPIE, CELF5, EPHA10, GNL2, CDCA8, AIRIM, ORC3, AKIRIN2, PTCH1, ID1, MIR3193, TTLL9, MFSD2A, TRIT1, MAP2K2, SIRT6, CREB3L3, DUSP15,
SLC35A1, RARS2, SPACA1, PLEKHJ1, SF3A2, MIR1227, FOXS1, MIR4321, AMH, MYLK2, PEAK3, OAZ1, JSRP1, MIR30C1, MIR30E, ALLC, ZNRF4, PTPRS, EFNA2, FAM174C, MYCL, COX4I2, LSM7, TPX2, NFYC-AS1,
GADD45B, PCSK4, REEP6, ADAMTSL5, PLK5, LMNB2, TIMM13, C19orf25, MBD3, MEX3D, APC2, ANKRD24, RNASEH1-DT, RPS7, COLEC11, DOT1L, LINGO3, BCL2L1, SLFNL1-AS1, CTPS1, SLFNL1, SCMH1, MUM1, CIRBP, CIRBP-AS1,
DAZAP1, GAMT, UQCR11, SPPL2B, RNASEH1, ADI1, TRAPPC12, EBI3, TMPRSS9, NDUFS7, CITED4, KCNQ4, RPS15, NFYC, ABHD17A, BTBD2, MIDN, ATP5F1D, ZNF703, FCGR1BP, H2BP1, TCF3, GNG7, CSNK1G2-AS1, ADAT3,
SCAMP4, SHD, TMIGD2, FSD1, YJU2, CSNK1G2, TICAM1, LINC03042, MIR4747, KLF16, TBX15, CBARP, POLRMT, HCN2, LINC00160, CLIC6, FGF22, RNF126, BSG, UHRF1, GPX4, IZUMO4, AP3D1, DPP9-AS1, LINC01426,
LSM1, BAG4, SBNO2, RUMY2, DPP9, ATP8B3, MIR7-3, MIR7-3HG, FEM1A, ARHGAP45, POLR2E, MPND, STAP2, STK11, REXO1, MIR1909, LOC100288123, ARRDC5, PLIN3, GZMM, CDC34, BRF2, ADGRA2, KDM4B, MOB3A,
LOC728024, SH3GL1, PRSS57, FSTL3, ONECUT3, RCAN1, EIF4EBP1, ASH2L, STAR, GOT1L1, DDHD2, PLPP5, WARS2, CNN2, C2CD4C, RAB11FIP1, GRIN3B, TMEM259, MISP, SHC2, ROPN1B, PALM, MKNK2, CTBP1-DT, LOC100130872,
CTBP1, UBXN6, MIR4746, ADRB3, CHAF1A, WDR18, CMTR2, LETM2, ABCA7, CHST4, ZNF19, EMBP1, ADAM30, TAT, PLPBP, ERLIN2, HSD3B2, HAO2, TINCR, MIR4745, MIR3187, PTBP1, PLPPR3, CALB2, UVSSA,
NSD3, HSD3B1, CRIPAK, PLPP2, LINC00622, EIPR1, SAFB2, HDGFL2, PMFBP1, ZNF697, MARVELD3, ZNF23, PLIN4, SH2D3A, TRIP10, GPR108, NBPF7P, REG4, HMGCS2, CFD, ELANE, PRTN3, AZU1, ZNF821, IST1,
ATXN1L, SNORD71, PKD1L3, DHODH, SNORA70D, PHLPP2, SAFB, AP1G1, TNFSF9, TUBB4A, ARID3A, GTF2F1, CD70, TNFSF14, C3, ACER1, CLPP, ALKBH7, PSPN, HPR, HP, TPGS1, MIER2, CIMAP1D, SLC25A41,
DHX38, MIR3940, KHSRP, TXNL4B, ASPNAT, MADCAM1, KISS1R, MAEA

Low copy number (474):
MIA2, HOPX, DDX49, HOMER3, COPE, COMP, ISYNA1, CRLF1, UBA52, KXD1, SSBP4, REX1BD, FKBP8, TMEM59L, ELL, DNAH9, FBXO33, OR11H12, LOC642426, SNHG18, SNORD123, TAS2R1, CCT5, MARCHF6, CMBL,
ANKRD33B, ZNF622, MIR4636, MIR4458, LOC401177, CERS1, GDF1, SUGP2, SVEP1, CRTC1, KLHL26, HAPLN4, TMEM161A, NR2C2AP, NCAN, BORCS8-MEF2B, BORCS8, MEF2B, RFXANK, AMTN, TM6SF2, GJA5, TSSK6, CILP2, NDUFA13,
YJEFN3, ROPN1L, ATPSCKMT, CYTOR, MIR770, MEG3, FGD6, DAP, ARMC6, SUGP1, PCDH7, GMIP, LPAR2, PBX4, ATP13A1, ZNF101, LINC00663, ZNF253, ZNF506, ZNF682, PPP2R2C, MAU2, MIR4637, OTULINL, ANKH,
LOC100130744, MIR4458HG, UPF1, SLC25A42, ZNF93, ZNF493, OTULIN, ZNF100, LOC641367, AKAP13, MOB2, ZAN, LINC00664, NCOR1P1, MIR663A, MIR663AHG, CST2, CST4, CSTL1, CST8, CST13P, LOC100134868, CST9, NXT1, CST3,
FAM182B, ASTN2-AS1, ZNF90, ZNF708, ZNF430, DNAH5, NKX2-2, XRN2, NKX2-4, MIR1270, GGTLC1, ZNF43, MIR3192, RBBP9, POLR3F, SEC23B, SMIM26, OTOR, SNRPB2, CST7, HLA-DQA1, ACSS1, CTNND2, NANP, VSX1,
POTEG, LOC284798, NINL, ENTPD6, ZNF337, CST1, CST11, NAPB, GZF1, CD93, LINC00656, CST9L, USP25, ZNF486, ZNF738, ZNF85, PAX1, ZNF714, ZNF431, SSTR4, THBD, LINC01432, FAM182A, KIZ, LINC00261,
FLJ33581, NAA20, INSM1, LOC285692, ZNF626, ZNF98, ZNF208, ZNF729, ZNF676, ZNF492, GOLGA2P9, PTER, DZANK1, LINC00851, KAT14, PET117, ZNF133, ZNF681, APMAP, LINC00652, LOC100270804, LOC729506, HAVCR1P1, ZNF726, GINS1,
ZNF724, SCARA5, LOC284788, SCP2D1, CRNKL1, MGME1, OVOL2, SNORD17, SNX5, ZNF91, JPH3, ZNF254, PYGB, ABHD12, KIF16B, ZNF728, TMLHE, RPSA2, GATAD2A, FOXA2, SCP2D1-AS1, CYP4F30P, RIN2, RALGAPA2, BFSP1,
DSTN, ZNF99, NPHP3-ACAD11, ACAD11, LOC100130264, CST5, LOC649330, HNRNPCL1, DEFB125, DEFB126, FLRT3, CFC1, DEFB129, DEFB128, DEFB132, PCSK2, ZCCHC3, C20orf96, BANF2, RRBP1, NBPF11, PRAMEF2, TRIO, ZNF675, DTD1,
SPACA5B, SPACA5, SPIN4, LINC01278, FRMD8P1, LAS1L, CFAP61, AWAT1, MDGA2, MIR1468, AMER1, ASB12, MTMR8, ZC4H2, ZC3H12B, YIPF6, MYO10, FTCDNL1, NOTCH1, SLC24A3, EFNB1, SEMA5A, NALF2, IGBP1, SYNDIG1,
DEFB127, RETREG1, STARD8, SCN3B, PJA1, ARHGEF9, MIR676, MIR223, AR, EDA2R, AWAT2, ZNF257, CYP4F12, OTUD6A, MC3R, ST8SIA1, HEPH, ZNF429, FAM209B, GCNT7, RTF2, FAM209A, MIMS2, SUMO1P1, CSTF1,
AURKA, CASS4, COL26A1, ZNF217, SPAG16, VSIG4, CIMIP1, MARCHF11, SALL4, TFAP2C, PFDN4, CBLN4, ZFP64, SPO11, MTRNR2L3, HELZ2, ZBP1, SOX18, LKAAEAR1, RGS19, TCEA2, RBM38, MIR941-2, MIR941-3, MIR941-1,
MIR941-4, TPD52L2, ABHD16B, MIR4325, C20orf204, PPP4R1L, ZNF512B, MIR647, PRPF6, MIR1914, UCKL1-AS1, SAMD10, UCKL1, PTK6, SRMS, FNDC11, ZNF14, MIR4532, MIR3194, PMEPA1, PCK1, DEFA10P, PPDPF, DPM1, MOCS3,
MIR645, KCNG1, BCAS4, RIPOR3, PARD6B, CTCFL, NPBWR2, SPATA2, BMP7, TRERNA1, RAE1, CEBPB, PEDS1, UBE2V1, PEDS1-UBE2V1, OPRL1, GNAS, GNAS-AS1, MIR298, MIR296, MSN, STMN3, TNFRSF6B, EEF1A2, LOC100506384,
DOK5, CYP24A1, ZGPAT, RNF114, LIME1, SLC2A4RG, NPEPL1, STX16, STX16-NPEPL1, DNAJC5, PIGL, ASTN2, RAB22A, ADNP, OPHN1, MIR4758, SNORD12, ZFAS1, SNORD12C, SNORD12B, COL20A1, SMARCA2, NELFCD, KCNQ2, CHRNA4,
MIR4533, GDF5, MIR4326, ARFGAP1, FLJ16779, MIR124-3, BIRC7, YTHDF1, NKAIN4, MIR3196, HM13-AS1, SLC9A8, ARFRP1, SACK1C, PPP1R3D, FAM217B, APCDD1L, SYCP2, ARFGEF2, RBBP8NL, CABLES2, RPS21, LINC01056, LINC00029, RTEL1,
RTEL1-TNFRSF6B, MIR1257, ZNFX1, KCNB1, MIR646HG, ATP9A, EDN3, ATP5F1E, CTSZ, DDX27, MMP24, ZNF831, DGAT2L6, EIF6, ASIP, MRGBP, OGFR, CDH26, AHCY, VAPB, LINC00494, MAP1LC3A, MIR644A, DYNLRB1, TP53INP2,
PIGU, PSMA7, BHLHE23, HRH3, NCOR1, MCTS2, ADRM1, LAMA5, HM13, LINC00028, UQCC1, PRELID3B, SLMO2-ATP5E, TUBB1, NCOA6, CSE1L, B4GALT5, TRPC4AP, PROCR, COL9A3, TCFL5, EDEM2, DPH3P1, MIR133A2, ZNF737,
SLCO4A1, SLCO4A1-AS1, GSS, MYH7B, MIR499B, MIR499A, HMGB3P1, ACSS2, ITCH, LSM14B, MTG2, REM1, DEFB124, DOK6, DEFB123, PTPN1, DEFB119, GID8, LINC00659, SLC17A9, SNAI1, TSHZ2, APCDD1L-DT, PREX1
